Organism: Caenorhabditis elegans
Source: Gene Ontology annotations
Aspect: biological process
Evidence codes: IBA biological aspect of ancestor

Genes annotated directly (2):
- crb-1 (uncharacterized protein): involved in, IBA
- igcm-3 (Ig-like domain-containing protein): involved in, IBA

GO term: heterophilic cell-cell adhesion
The attachment of an adhesion molecule in one cell to a nonidentical adhesion molecule in an adjacent cell.
Identifier: GO:0007157
Parent terms: is a cell-cell adhesion
